Organism: Homo sapiens
Source: Harmonizome dataset COSMIC Cell Line Gene Mutation Profiles
Set type: cell line
Association: gene-cell line associations by mutation of gene in cell line
Measurement: gene mutation by data aggregation

Genes (520):
KDM5C, LRRC37A3, LDB1, PLEKHA1, MADD, USH2A, CYP2C18, CREBBP, CYP2J2, KLHL10, CLCA4, KRT31, IL3, TMEM71, NRXN1, CCRL2, MUC4, SLC39A3, SPG7, C1R, ADAMTS5, RIOK1, CHCHD5, FHOD1, MYO1F,
UGT1A10, FBXO32, POLR3C, ZNF610, ESAM, COL4A2, FBRS, SYTL5, ESF1, ATP11C, TRIO, TAS2R20, CAMK2D, RASA2, UBE3B, CNTD1, HDHD5, DLG3, PCGF6, SOX5, LTBP2, PCDH18, IPO5, CSMD2, PCSK2,
ADAMTSL3, HK2, BZW1, ARID1A, TOP3A, OBSCN, CRIPAK, PIGT, PXDNL, PIK3CB, SAP18, MED21, RAB6A, BCKDHA, HKDC1, FNDC4, RHOC, ERO1A, PTER, CDKN1B, ZNF777, CYP51A1, BIRC6, UNC80, KIAA1671,
PEF1, TAS2R38, PDE10A, OR51H1, MYOZ2, ARHGEF2, TNS1, CNTN2, TTN, NFKBID, TMEM63C, USE1, U2AF1L4, OR56A4, KCNK17, FPGT, RNF150, ANO3, TRPV2, SNX7, NKAIN2, ZNF98, FCN3, WIZ, YTHDC2,
ITIH2, CLCN1, OR52E6, NR1H2, DAAM2, DOCK9, DLGAP3, DUSP18, NRAP, UGT1A9, HTR7, SLC35F4, KMT2A, CDCA4, ATP8B1, OR10H2, DMXL2, NRG2, HMCN1, ATXN3, PIK3C2B, LGI1, SLC28A2, VPS13B, MCF2L,
CFLAR, VAT1, ACTL6B, ATP9A, CIP2A, NKX2-5, SPRY4, ITGA10, APOB, IQCF1, ZFHX3, FAT4, SORBS1, MAP3K6, IL36R, MYO10, PAM, CDK5RAP2, UBR5, TMEM59, PFKFB1, PNPLA5, OR2M7, SMARCA4, PWWP3B,
SEC23IP, TGFBR3, PLCH1, PDGFRA, DCAF1, TCP1, EWSR1, TGIF2, GTF3C1, TTC16, ACAP2, CERS2, TMEM219, PIGS, PPFIA2, TNXB, CHD5, KIF13A, RPS6, PREX2, NTSR2, FHIP1B, SCNN1D, UGT1A5, MACF1,
ITPKB, INF2, GPBP1L1, GTSE1, SPATA18, TGM4, OR5H15, CD300LF, CCDC15, AKR7A2, CEP350, ATP8B4, ZNRF4, NPAS2, C5AR2, ENDOD1, TRAF1, DACT1, EGFR, RTKN, AUTS2, GYG2, UNC5C, KYNU, RAB2B,
KLF17, HAUS8, FAM193B, GUCY2D, NDRG1, ALKBH5, OR5T1, PAPPA2, RCBTB1, OR1K1, TMEM63A, KLHL5, VWDE, HNRNPH3, ADGRE5, PTPRT, MAGI2, EFCAB11, PCDHA6, PHF19, TAF5, NAPSA, TRIM11, MYO5B, ZNF875,
INTS1, EDN1, SHC1, PLD1, PPM1A, RANBP2, TLR2, ZNF283, UGT1A8, PTBP1, SLC25A48, HTR1B, SPTBN5, ARPC1A, AHNAK2, GUCY2C, TAB2, MFSD6L, NPFFR2, GALC, BRSK2, UGT1A4, TMEM67, NFAM1, SLC3A2,
DEGS2, RBBP7, SPANXD, TANC1, VANGL1, CDH8, TUBA4A, PDLIM5, RNF111, DNAH7, SMC4, NOTCH2, GLRB, H6PD, TPCN1, ANKFY1, AHR, HEPACAM, ZBTB17, MAML1, MUC6, MELTF, FRMPD3, CNGA3, ARHGEF4,
CPZ, SIDT2, MAP4, CDC27, CCDC110, CNR2, TLN2, GDI2, MBD6, PDE1B, SLC24A3, CCR5, SLC5A6, WDR93, PHKG1, FOLH1, NBAS, ZNF141, TTC4, TTLL5, UGT1A1, TRHR, ZNF626, ZBTB7A, GRIA4,
SLC35G2, NWD2, LEFTY1, PDS5A, ARHGEF11, OR1C1, HTT, MYO7B, NKD1, USP54, NCOA1, SEPTIN9, BCAR3, UGT1A3, ARHGAP8, GJB4, PHIP, GUCY1B1, H3C4, ADGRF2P, G3BP1, TLE6, ZXDB, CNTNAP3, MYO15A,
OR7D4, CHRNA7, PRR5-ARHGAP8, PADI4, PTPRB, LPA, CARD9, TMEM132C, DIO1, ZNF827, TRIM67, AIF1, NLGN1, PCDHGC3, RPA1, TTC39B, CDHR1, ADAM10, LRP1B, SCAF11, BABAM1, SLC1A6, OR6K2, COG6, PABPC4,
LCE1B, LAMA1, BRPF3, UNC13D, OPN4, EML6, DLC1, WNT16, POM121L2, DRC10, MRPL51, RNF19A, HYDIN, ACSM1, SOX6, EPHX3, ARHGAP24, CELA3A, SLC25A2, KIAA1614, AKAP8, CSMD1, FBXL19, CACNA1H, DGKB,
CYRIA, SLC26A3, MORC1, ZNF487, MDM4, ZNF276, MBD5, CDKN2C, CPT1C, KANK2, COL6A5, SLC1A1, ZNF567, HEBP2, ERBB4, WDR76, PKHD1L1, HLA-DOB, CMYA5, PTPRD, TMEM126B, NAV2, STAB2, RNF213, HSPA2,
USP7, KRTAP9-4, HTR3E, GSG1L, EMP2, PFAS, MC4R, FAT2, VIRMA, COMP, KIF9, MED25, PLXNB3, TAGAP, SMOC1, UGT1A6, DDI2, FANCE, FKBP8, MYOM2, DENND5A, PCDHGA5, TUBG2, PRUNE2, SLC27A2,
DYSF, CTNNA2, DSCAM, VCAM1, OSBPL8, MYH15, CROCC, MTF1, TENM2, ZNF814, DEPDC1B, RRP15, ZFYVE26, NME7, ASPH, UGT1A7, BSDC1, HOOK2, ELOA3P, FLG, ATP2B2, DGKD, MYOF, PVALB, ZNF446,
ANK2, TMEM132D, FGD2, VRK3, PEX5, PTPN3, SCIN, ACAA1, SHKBP1, ENPP5, ASPHD1, NSDHL, LIMCH1, AP4B1, ST7, NRROS, XRN1, PAPLN, SETDB2, PCDH15, ADGRG7, ZNF267, LRP6, FCRL4, SEMA5A,
TIAM2, TRPV5, ZNF254, SALL1, XRRA1, FAM184B, PPBP, TUBA3E, UBA6, SPEG, OAS2, CDH20, SRMS, LY6G6F, ASTE1, STON1, PLCD1, ETV1, KLK3, MYH4, WDR37, CEMIP, ZNF124, GOLGA3, AKNA,
PROCA1, ALG13, RSAD1, ESR1, KMT2E, RAI1, EXO1, ZNF462, POM121, ERCC4, PHETA2, STON1-GTF2A1L, ADAMTSL1, CDCP2, ADCY3, WNK2, ANO9, PARP12, PRKCE, SH2B3

Gene set: EOL-1-CELL
Human eosinophilic leukaemia cell line. (BRENDA Tissue and Enzyme Source Ontology, BTO_0002405)
